Transcription factor: ICE1 (interactor of little elongation complex ELL subunit 1)
Species: Homo sapiens
Database: TFLink, small- and large-scale evidence

Targets (226):
ACP2, AIP, ANKRD13A, APBB3, APEX1, ARID2, ATP13A1, ATP6V0D1, ATP6V1A, B9D2, BBIP1, BLOC1S1, BORCS6, BST2, C1orf174, C2CD2L, CAMK2D, CAMKMT, CAMLG, CARD8, CBX3, CBX5, CCDC124, CCDC167, CCDC174,
CCDC90B, CCNT1, CDC23, CDC42SE1, CDC45, CDK5RAP2, CDKL3, CEBPE, CENPP, CEP350, CHM, CHTOP, CLCN6, CLN3, CLTC, CNPY4, COMMD9, COQ4, COX7B, CPEB4, CRADD, CSPP1, CSTF2T, CWC22, DARS2,
DHX8, DNAJB4, DNAJC8, DYNC2I2, ECH1, EEF1AKMT4-ECE2, EMC7, EME1, EMG1, ENPP7, ERH, ESYT1, EXOSC2, FARSA, FBXL19, FBXO38, FEM1A, FMC1, FRAS1, FUBP1, FUZ, GABPB2, GHITM, GIPC2, GJC3,
GNL3L, H2AC6, HACD2, HCN4, HECTD3, HELQ, HJV, HNRNPA1, HOXC13, HOXC5, IDH3B, ILF3, IMP4, INO80B, INO80B-WBP1, IPO8, ITGA7, KAT5, KAT7, KATNB1, KHDC4, KIAA1143, KIF15, KNL1, KNSTRN,
KNTC1, LEMD2, LRRC41, MED18, MED25, MED28, METTL25B, METTL3, MFGE8, MKKS, MORN4, MRPL27, MRPL47, MRPL52, MRPS18C, MSH4, MSX2, MTMR4, NAA50, NCAPD2, NDUFB5, NEUROD2, NME1, NME2, NOP10,
NOP53, NPB, NUDCD3, NUTM1, ODAD3, OSGEP, PARP2, PEX7, PGBD4, PHB2, PIP4P1, PNISR, POGLUT1, POLDIP3, PPARD, PREPL, PRR14, PRRC2C, PSMB5, PSMC5, PTBP1, RAB7A, RBBP4, RBM19, RBM8A,
RGS5, RNF185, RPL13A, RPL41, RPS11, RPS27, RPS3A, RRM1, RRP15, SCYL3, SEPTIN7, SGO1, SHLD1, SHOC2, SLC3A2, SLC7A7, SLX4IP, SMCR8, SMG5, SON, SPATA20, SPEG, SRP19, SSR3, SUGT1,
SUPT7L, SYT12, TAF12, TAF2, TANGO6, TBC1D17, TM9SF4, TMED10, TMEM187, TMEM232, TMEM259, TMEM39A, TMEM79, TOMM40L, TOP3A, TOR1A, TPGS1, TSLIG1, TTC31, TTI2, TYW2, UBE2B, UFD1, UQCRH, UROD,
USF1, USP31, VMA22, VPS50, WDR74, WHAMM, XPO6, YJU2, ZBED6, ZBTB11, ZBTB37, ZC3H10, ZC3H11A, ZFP37, ZFYVE26, ZNF175, ZNF350, ZNF484, ZNF524, ZNF585A, ZNF613, ZNF615, ZNF649, ZNF778, ZNF79,
ZNF81
